GO term: response to mitotic cell cycle spindle assembly checkpoint signaling
Species: Candida parapsilosis CDC317
Database: Gene Ontology annotations
Description: A process that occurs in response to signals generated as a result of mitotic cell cycle spindle assembly checkpoint signaling.
Identifier: GO:0072479
Synonyms: mitotic cell cycle spindle assembly checkpoint effector process; response to signal involved in mitotic cell cycle spindle assembly checkpoint
Parent terms: is a response to mitotic spindle checkpoint signaling; is a response to spindle assembly checkpoint signaling
Child terms with annotated genes: positive regulation of mitotic sister chromatid biorientation (5)
Aspect: biological process
Evidence codes: IEA electronic annotation

Genes annotated directly (1):
- CDC14 (phosphoprotein phosphatase): acts upstream of or within, IEA

Further genes annotated to more specific terms (4):
CDC28 CLB2 IPL1 CDC5
